# PMC3139433__F4

Organism: Homo sapiens
Source: Harmonizome dataset PFOCR Pathway Figure Associations 2024
Set type: pathway
Association: protein-pathway associations extracted from figures in published literature
Measurement: association by literature curation

Identification of predictive markers of cytarabine response in AML by integrative analysis of gene-expression profiles with multiple phenotypes (Pathway Figure Optical Character Recognition, )

Genes (63):
ACIN1, ADCY2, AKR1C3, BRAF, BSN, CDKL5, CDKN1A, CHEK1, CHN1, CTNNB1, DDIT3, ERBB2, FAS, FASLG, FGF2, FGFR2, FOS, FYN, GAS1, GLI1, GRB2, GRIN1, HDAC3, HOXB7, HRAS,
IRS1, JUN, KDR, LCK, MAP3K7, MAPK11, MAX, MYC, NRP2, P2RY2, PIK3C3, POLR3B, POLR3D, POMC, PPM1F, PRKDC, RAB3A, RABAC1, RAF1, RB1, RXRA, SERINC3, SMAD4, SOD2, SRC,
SUMO1, TEF, TF, TNF, TRIO, UBE2V1, UGT1A10, VEGFA, XIAP, YEATS4, YY2, ZMIZ1, ZSCAN12

Study: PMC3139433
Link: https://pfocr.wikipathways.org/figures/PMC3139433__F4.html
